Gene set: histone acetyltransferase activity (GO:0004402)
Species: Saccharomyces cerevisiae
Database: YeastEnrichr library GO Molecular Function 2018
Set type: genes annotated to a Gene Ontology molecular function

Genes (30):
SAS4, HAT1, ACT1, HFI1, NGG1, FUN19, ELP4, SPT10, NAT4, YNG1, SAS2, TAF1, ADA2, RTT109, YOR338W, ELP3, TAF12, YNG2, ESA1, SAS5, TRA1, GCN5, HAT2, ARP4, SAS3,
AHC1, EPL1, EAF6, SGF73, TAF9
